Cell type: B cells, NA
Species: Mus musculus
Database: singleCellBase
Papers: Common germline variants of the Human APOE gene modulate melanoma progression and survival
Tissue: NA

Markers, PMID 32451497 (1):
- Cd79a (CD79A antigen (immunoglobulin-associated alpha))
